Organism: Homo sapiens
Source: Harmonizome dataset COMPARTMENTS Text-mining Protein Localization Evidence Scores
Set type: cellular component
Association: protein-cellular component associations from automated text-mining of biomedical literature
Measurement: association by text-mining

Genes (24):
CCND3, CDK4, CDK6, CELF1, CDK2, CDKN1B, CCND1, CDK7, AKAP8, B4GALT1, HDAC7, CDK11A, CDK1, AK6, CDKN1A, SMARCA2, HDAC5, PDIA3, PRDX6, CCND2, CEBPB, DLG1, RPTOR, CDKN2A

Set: cyclin d3-cdk4 complex
A protein complex consisting of cyclin D3 and cyclin-dependent kinase 4 (CDK4). Cyclins are characterized by periodicity in protein abundance throughout the cell cycle. Cyclin-dependent kinases represent a family of serine/threonine protein kinases that become active upon binding to a cyclin regulatory partner. (Gene Ontology, GO_0097130)
